GO0014009 glial cell proliferation
Mus musculus, miEAA, miRWalk GO mature

microRNAs (5):
mmu-miR-122-5p, mmu-miR-30e-5p, mmu-miR-340-5p, mmu-miR-34b-5p, mmu-miR-362-5p
